regulation of systemic arterial blood pressure by endothelin (GO:0003100)
Rattus norvegicus, miEAA, GO Annotations indirect mature

microRNAs (2):
- rno-miR-141-3p
- rno-miR-133a-5p
